ARHGAP17 (Homo sapiens): relations recorded in curated interaction databases

ARHGAP17 interacts with ABL1 (BioGRID/HPRD) [PMID 11431473]; ACTB (BioGRID) [PMID 34079125]; ACTR3 (BioGRID) [PMID 26344197]; ALDOC (BioGRID) [PMID 26344197]; AMOT (IntAct/BioGRID) [PMID 16678097, 21481793]; APP (BioGRID) [PMID 21832049]; ARHGAP44 (IntAct/BioGRID) [PMID 28514442, 32203420, 33961781, 35271311]; ARHGEF16 (BioGRID) [PMID 35831314]; ARPC2 (BioGRID) [PMID 26344197]; ARRB2 (IntAct/BioGRID) [PMID 17620599]; BAG2 (BioGRID) [PMID 33961781]; BTK (BioGRID/HPRD) [PMID 11431473]; CAPZA1 (BioGRID) [PMID 16678097, 35831314]; CAPZB (BioGRID) [PMID 16678097, 35271311, 35831314]; CD2AP (IntAct/BioGRID) [PMID 16678097, 32203420, 35831314]; CDC42 (BioGRID) [PMID 11431473, 31871319]; CDK9 (IntAct/BioGRID) [PMID 30021884]; CEP192 (IntAct) [PMID 35709258]; CFTR (IntAct) [PMID 36012204]; CHMP7 (BioGRID) [PMID 26344197]; CKB (BioGRID) [PMID 32203420]; COMMD2 (BioGRID) [PMID 26344197]; COMMD4 (BioGRID) [PMID 26344197]; COMT (BioGRID) [PMID 35831314]; CRK (BioGRID/HPRD) [PMID 11431473].
ARHGAP17 interacts with CTTN (BioGRID/HPRD) [PMID 11431473]; DDX6 (BioGRID) [PMID 26344197]; DLG3 (BioGRID) [PMID 33961781]; DLGAP4 (BioGRID) [PMID 35831314]; DNMBP (IntAct/BioGRID) [PMID 18654987]; EIF3K (BioGRID) [PMID 35271311]; EIF4EBP2 (BioGRID) [PMID 26344197]; EWSR1 (BioGRID) [PMID 24999758]; FMNL1 (BioGRID) [PMID 23182705]; FNBP1 (BioGRID) [PMID 11431473]; FOXA1 (BioGRID) [PMID 35831314]; GALNT16 (IntAct/BioGRID) [PMID 28514442, 33961781]; GLS (BioGRID) [PMID 35831314]; GRB2 (BioGRID/HPRD) [PMID 11431473]; HSCB (IntAct/BioGRID) [PMID 28380382]; KLC1 (IntAct/BioGRID) [PMID 28514442, 33961781]; LAMTOR1 (BioGRID) [PMID 34079125]; LCK (BioGRID/HPRD) [PMID 11431473]; LRRN2 (HPRD) [PMID 11431473]; LSM14A (BioGRID) [PMID 35831314]; LSM2 (BioGRID) [PMID 29395067]; MAGEA9 (BioGRID) [PMID 33961781]; MAGEA9B (BioGRID) [PMID 33961781]; MAPRE1 (BioGRID) [PMID 34079125]; MPP7 (BioGRID) [PMID 35831314].
ARHGAP17 interacts with NF2 (IntAct) [PMID 21481793]; NHERF1 (IntAct/BioGRID) [PMID 11285285, 33961781]; NHERF2 (BioGRID) [PMID 33961781]; NIPSNAP1 (IntAct/BioGRID) [PMID 32203420]; NLRP3 (BioGRID) [PMID 26344197]; NRAS (BioGRID) [PMID 35831314]; NTRK1 (BioGRID) [PMID 25921289]; NXF1 (BioGRID) [PMID 22658674]; OPA1 (BioGRID) [PMID 26344197]; OXSR1 (BioGRID) [PMID 35831314]; PACSIN1 (IntAct/BioGRID/HPRD) [PMID 11431473, 20936779]; PALS1 (BioGRID) [PMID 16678097, 35831314]; PAPSS1 (BioGRID) [PMID 35831314]; PARD3 (BioGRID) [PMID 16678097]; PARD6A (BioGRID) [PMID 16678097]; PATJ (BioGRID) [PMID 16678097, 35831314]; PDZK1 (BioGRID) [PMID 28514442, 33961781]; PDZK1P1 (IntAct) [PMID 28514442]; PFN1 (BioGRID) [PMID 34079125]; PIK3R1 (BioGRID/HPRD) [PMID 11431473]; PKHD1 (BioGRID) [PMID 16678097]; PLEKHA4 (BioGRID) [PMID 31091453]; PRKCI (BioGRID) [PMID 16678097]; PSME2 (BioGRID) [PMID 35831314]; RAC1 (BioGRID) [PMID 11431473].
ARHGAP17 interacts with RHOB (BioGRID) [PMID 34079125]; RTCB (BioGRID) [PMID 35831314]; S100A2 (BioGRID) [PMID 33961781]; SEC31A (BioGRID) [PMID 35831314]; SH3BP1 (IntAct/BioGRID) [PMID 28514442, 33961781, 35271311]; SH3GLB1 (BioGRID/HPRD) [PMID 11431473]; SH3KBP1 (IntAct/BioGRID) [PMID 16678097, 19531213, 28514442, 31980649, 33961781, 35831314]; SRC (BioGRID/HPRD) [PMID 11431473]; STXBP1 (BioGRID) [PMID 26344197]; TJP2 (BioGRID) [PMID 34079125]; TOP3B (BioGRID) [PMID 35748872]; TRIM67 (BioGRID) [PMID 36215168]; TRIM68 (BioGRID) [PMID 33961781]; TRIP10 (IntAct/BioGRID/HPRD) [PMID 11431473, 25416956, 32296183]; TXNRD2 (BioGRID) [PMID 35831314]; UBR5 (BioGRID) [PMID 31365120]; VCL (BioGRID) [PMID 35271311]; VCP (BioGRID) [PMID 23383273]; WARS1 (BioGRID) [PMID 35831314]; WDR49 (IntAct/BioGRID) [PMID 28514442, 33961781]; YWHAG (IntAct/BioGRID) [PMID 36931259]; YWHAH (IntAct/BioGRID) [PMID 36931259].
ARHGAP17 is in a complex with AMOT (CORUM) [PMID 16678097]; AMOTL1 (CORUM) [PMID 16678097]; AMOTL2 (CORUM) [PMID 16678097]; CAPZA1 (CORUM) [PMID 16678097]; CAPZB (CORUM) [PMID 16678097]; CD2AP (CORUM) [PMID 16678097]; MPDZ (CORUM) [PMID 16678097]; MPP7 (CORUM) [PMID 16678097]; PALS1 (CORUM) [PMID 16678097]; PARD3 (CORUM) [PMID 16678097]; PATJ (CORUM) [PMID 16678097]; PRKCI (CORUM) [PMID 16678097]; SH3KBP1 (CORUM) [PMID 16678097].